ZNF716 (zinc finger protein 716)
Homo sapiens, ChEA3 tissue library, colon

Content: genes co-expressed with the factor in samples of this tissue

Co-expressed genes (300):
RBM22P2, TMEM78, MCF2L2, SLC36A3, MORN3, CACNG8, ZNF826P, ZNF713, PGBD4, GLB1L3, ZFP42, CNDP1, ADGRD2, ZNF667, CFAP299, CACNA1A, KIN, GABRG3, SAG, ZKSCAN3, SLC19A4P, YWHAQP5, PCDHA4, AP006285.1, AP006285.2,
PSPN, CD300LD, KCNA7, RP5-859M6.1, CHRNB4, TCAF2, RILPL1, CIMIP5, ZNF99, ZYG11A, TCF23, CFAP107, FBXO48, AP003068.18, PRR27, SLC36A2, TRPM8, CALN1, ZNF445, CCL16, PCDH15, SLC1A6, CYP1A2, ZNF26, C12orf60,
BTBD7P1, AC110926.4, SEC14L6, SSTR2, UNC45B, OR4A49P, RP11-809N15.3, RP11-583F2.1, RP5-1000K24.2, EML6, MTO1, CLN5, CFAP251, ORC6, RP11-624J6.2, USP8, NOS2P3, CNR2, CRX, SLC35E3, LRRD1, CASP14, PRND, PKD1L2, SRD5A1,
ZNF419, CYB5R5, FAM228B, TTC7B, NANOG, ZNF626, CYP4F8, TOGARAM2, PNLIPRP1, NPFFR1, ZNF891, CLLU1, KIF6, C2orf81, ZNF527, HNRNPA1P54, TBC1D7, P2RX5-TAX1BP3, KLRD1, LMOD3, ANKRD7, FAM153CP, LCTL, ZSCAN30, TMEM213,
ZIM3, TNFRSF9, RP11-307A17.2, SPATA31A7, GYG2P1, CCDC144A, ZNF493, ZBTB8B, CYP3A43, LCMT2, CCDC122, MGAT4C, ZNF382, CFAP74, SCRG1, GUSBP5, PRDM14, PINLYP, PLEKHD1, MYLK3, CEACAM22P, SCD5, OLA1P3, ZNF843, SLC7A14,
RP11-484L7.1, C2CD3, ZNF225, ST8SIA5, MTCO3P21, AC073333.1, WDR31, SV2B, BSND, FAM227A, RP11-597G23.1, NOX5, FBXO15, SHISA9, RP11-444E17.6, KIR3DX1, RP11-451G4.2, ACOXL, TMEM192, ACBD7, KCNG4, C2orf92, RP11-294O2.1, OPRM1, PLA2G4D,
FAM106A, ADAMTS16, AL354828.1, ZNF793, RP11-1016B18.1, RP11-58E21.1, RP11-74M13.4, AP4S1, SNTG1, RAD51D, GPR137C, GPR26, SLC24A2, HTN1, ADAM32, TSPAN10, RP11-99A14.1, L2HGDH, ORAI2, SFXN2, PPP5D1P, ZNF774, CRPPA, TMC2, CFAP69,
DRC8, ETFBKMT, CTCFL, KCNJ14, CSMD3, RP11-111M22.2, LIN28A, TMPRSS11B, MLANA, TCEANC2, ZFP14, KCNH5, MYO15A, RP11-169L17.3, LDHAL6CP, ODAPH, HYAL4, GRM6, FAM221A, GNRHR2, INTU, CDH7, BEND2, CATSPERG, LINC02898,
CTB-167G5.6, RP11-586D19.1, CPAMD8, CA6, KAT7, ZC3H11D, SPTLC3, TRMT9B, CDK4P1, SLITRK5, ZNF562, ZNF850, EFCAB6, CSPG4P12, RHD, IQCF3, TEX35, NR6A1, RP1-217P22.2, KRTAP9-6, TRIM72, CCNB3P1, OR7D2, IDO2, CTD-2206N4.4,
LCLAT1, DENND2C, RP11-231P20.2, DAND5, NUGGC, SLC4A8, CYP17A1, LRTM3, FAM9C, ASB18, NXNL2, ARHGAP22, AL365202.1, CFAP221, FGF13, OPA3, GBP1P1, LGI1, NEK5, ZNF675, SLC7A13, ZNF554, NANOGNB, CYP27C1, PARP15,
OR11A1, XKR5, RP1-34L19.1, RPS6KA5, ZNF37BP, AC009060.1, NABP1, KYNU, MOBP, TCTN1, AS3MT, CTD-2062F14.2, RP11-354K4.1, OLAH, TMEM68, VWA5B1, PDZD7, AMER2, GALR1, UNC13C, PCDHA9, RCN2, CEP89, DMC1, AVL9,
HRH4, PLA2G2C, SEPTIN14, RP11-217O12.1, TERB1, RP11-484L7.2, RP11-536C10.26, ZNF557, SCLY, CCDC30, CCDC38, MTRFR, ATAD3C, TRIM73, CCDC27, FRRS1L, KCNB1, ERVW-1, CRYBB2P1, GOLGA8IP, ZNF383, SLC47A1, GPR82, ARHGAP28, SPATA6L
